Organism: Xenopus tropicalis
Source: Gene Ontology annotations
Aspect: biological process
Evidence codes: IBA biological aspect of ancestor; IEA electronic annotation

Genes annotated directly (1):
- pcf11 (PCF11, cleavage and polyadenylation factor subunit): acts upstream of or within, IEA | involved in, IBA

Genes annotated directly: involved in, IBA (4):
- setx (senataxin)
- zgrf1 (zinc finger, GRF-type containing 1)
- polr2a (RNA polymerase II subunit A)
- ssu72 (SSU72 homolog, RNA polymerase II CTD phosphatase)

GO term: termination of RNA polymerase II transcription
A transcription termination process that completes the production of a primary RNA polymerase II transcript.
Identifier: GO:0006369
Synonyms: RNA 3'-end formation by RNA polymerase II; RNA polymerase II transcription termination; transcription termination from Pol II promoter; transcription termination from RNA polymerase II promoter
Parent terms: is a DNA-templated transcription termination; part of transcription by RNA polymerase II
